Organism: Homo sapiens
Source: Orphanet rare diseases and associated genes

Associated genes (4):
- P4HA2 (prolyl 4-hydroxylase subunit alpha 2): major susceptibility factor, PMID:28041642
- HLA-B (major histocompatibility complex, class I, B): major susceptibility factor, PMID:33734973
- PTPN22 (protein tyrosine phosphatase non-receptor type 22): major susceptibility factor, PMID:23946333
- HLA-DRB1 (major histocompatibility complex, class II, DR beta 1): major susceptibility factor, PMID:26223536

Disease: Giant cell arteritis
A rare large vessel vasculitis (LVV) characterized by vasculitis predominantly involving the arteries originating from the aortic arch and the extracranial branches of the carotid arteries. Clinical manifestations are variable, the predominant cranial phenotype is characterized by headache, jaw claudication, scalp tenderness and visual symptoms and the predominant LVV type by constitutional symptoms, polymyalgia rheumatica and occasionally limb ischemia. Overlaps between these two phenotypes are common.
Identifier: ORPHA:397
Parent terms: is a Systemic vasculitis associated with glomerulopathy; is a Predominantly large-vessel vasculitis
